# cholesterol binding

Organism: Xenopus laevis
Source: Gene Ontology annotations
Aspect: molecular function
Evidence codes: IDA direct assay; IEA electronic annotation; ISS sequence or structural similarity

Binding to cholesterol (cholest-5-en-3-beta-ol); the principal sterol of vertebrates and the precursor of many steroids, including bile acids and steroid hormones.

Genes annotated directly (2):
- smo.L (smoothened, frizzled class receptor L homeolog): enables, ISS
- smo.S (smoothened, frizzled class receptor S homeolog): enables, IDA PMID:27545348; IDA PMID:29804838

Genes annotated directly: enables, IEA (5):
star.L, star.S, stard3.L, stard3.S, stard4.L

Identifier: GO:0015485
Parent terms: is a sterol binding; is a alcohol binding
